Organism: Homo sapiens
Source: Enrichr library Tabula Sapiens
Set type: marker genes of a cell type
Resource: https://tabula-sapiens-portal.ds.czbiohub.org/

Genes (100):
- B2M (beta-2-microglobulin)
- BTG1 (BTG anti-proliferation factor 1)
- CXCR4 (C-X-C motif chemokine receptor 4)
- EEF1A1 (eukaryotic translation elongation factor 1 alpha 1)
- EEF1D (eukaryotic translation elongation factor 1 delta)
- EIF1 (eukaryotic translation initiation factor 1)
- FAU (FAU ubiquitin like and ribosomal protein S30 fusion)
- FTH1 (ferritin heavy chain 1)
- FTL (ferritin light chain)
- GAPDH (glyceraldehyde-3-phosphate dehydrogenase)
- HLA-A (major histocompatibility complex, class I, A)
- HLA-B (major histocompatibility complex, class I, B)
- HLA-C (major histocompatibility complex, class I, C)
- IL7R (interleukin 7 receptor)
- MT-ATP6 (mitochondrially encoded ATP synthase 6)
- MT-CO1 (mitochondrially encoded cytochrome c oxidase I)
- MT-CO2 (mitochondrially encoded cytochrome c oxidase II)
- MT-CO3 (mitochondrially encoded cytochrome c oxidase III)
- MT-CYB (mitochondrially encoded cytochrome b)
- MT-ND1 (mitochondrially encoded NADH dehydrogenase 1)
- MT-ND2 (mitochondrially encoded NADH dehydrogenase 2)
- MT-ND3 (mitochondrially encoded NADH dehydrogenase 3)
- MT-ND4 (mitochondrially encoded NADH dehydrogenase 4)
- NACA (nascent polypeptide associated complex subunit alpha)
- PABPC1 (poly(A) binding protein cytoplasmic 1)
- PTMA (prothymosin alpha)
- RACK1 (receptor for activated C kinase 1)
- RPL10A (ribosomal protein L10a)
- RPL11 (ribosomal protein L11)
- RPL12 (ribosomal protein L12)
- RPL13A (ribosomal protein L13a)
- RPL14 (ribosomal protein L14)
- RPL15 (ribosomal protein L15)
- RPL18 (ribosomal protein L18)
- RPL18A (ribosomal protein L18a)
- RPL19 (ribosomal protein L19)
- RPL21 (ribosomal protein L21)
- RPL22 (ribosomal protein L22)
- RPL23A (ribosomal protein L23a)
- RPL26 (ribosomal protein L26)
- RPL27 (ribosomal protein L27)
- RPL28 (ribosomal protein L28)
- RPL29 (ribosomal protein L29)
- RPL3 (ribosomal protein L3)
- RPL30 (ribosomal protein L30)
- RPL32 (ribosomal protein L32)
- RPL34 (ribosomal protein L34)
- RPL35 (ribosomal protein L35)
- RPL35A (ribosomal protein L35a)
- RPL36 (ribosomal protein L36)
- RPL37 (ribosomal protein L37)
- RPL37A (ribosomal protein L37a)
- RPL38 (ribosomal protein L38)
- RPL39 (ribosomal protein L39)
- RPL41 (ribosomal protein L41)
- RPL5 (ribosomal protein L5)
- RPL6 (ribosomal protein L6)
- RPL7A (ribosomal protein L7a)
- RPL8 (ribosomal protein L8)
- RPL9 (ribosomal protein L9)
- RPLP0 (ribosomal protein lateral stalk subunit P0)
- RPLP1 (ribosomal protein lateral stalk subunit P1)
- RPLP2 (ribosomal protein lateral stalk subunit P2)
- RPS10 (ribosomal protein S10)
- RPS13 (ribosomal protein S13)
- RPS14 (ribosomal protein S14)
- RPS15 (ribosomal protein S15)
- RPS15A (ribosomal protein S15a)
- RPS16 (ribosomal protein S16)
- RPS18 (ribosomal protein S18)
- RPS19 (ribosomal protein S19)
- RPS2 (ribosomal protein S2)
- RPS21 (ribosomal protein S21)
- RPS23 (ribosomal protein S23)
- RPS24 (ribosomal protein S24)
- RPS25 (ribosomal protein S25)
- RPS26 (ribosomal protein S26)
- RPS27 (ribosomal protein S27)
- RPS27A (ribosomal protein S27a)
- RPS28 (ribosomal protein S28)
- RPS29 (ribosomal protein S29)
- RPS3 (ribosomal protein S3)
- RPS3A (ribosomal protein S3A)
- RPS4X (ribosomal protein S4 X-linked)
- RPS5 (ribosomal protein S5)
- RPS6 (ribosomal protein S6)
- RPS7 (ribosomal protein S7)
- RPS8 (ribosomal protein S8)
- RPS9 (ribosomal protein S9)
- RPSA (ribosomal protein SA)
- SARAF (store-operated calcium entry associated regulatory factor)
- SRGN (serglycin)
- TMSB10 (thymosin beta 10)
- TMSB4X (thymosin beta 4 X-linked)
- TPT1 (tumor protein, translationally-controlled 1)
- TSC22D3 (TSC22 domain family member 3)
- TXNIP (thioredoxin interacting protein)
- UBA52 (ubiquitin A-52 residue ribosomal protein fusion product 1)
- VIM (vimentin)
- ZFP36L2 (ZFP36 like 2 zinc finger CCCH-type)

Gene list: Skin-cd8-positive, Alpha-Beta Cytotoxic T Cell
